Organism: Homo sapiens
Source: Blood transcription modules (Li and others, 2014)

Genes (10):
MIOX UGT2B28 UGT2B15 LOC100422737 ALPK2 PKHD1 UGT2B17 GALNT14 UGT2A3 HAVCR1

Module: metabolism of steroids (M225)
